Compound: N-Phthaloyl-L-glutamic acid
Species: Homo sapiens
Database: Probes & Drugs

Targets (13):
- HPGD (15-hydroxyprostaglandin dehydrogenase): biochemical pActivity 4.45
- PTPN11 (protein tyrosine phosphatase non-receptor type 11): biochemical pActivity 5.35
- CHRM1 (cholinergic receptor muscarinic 1): biochemical pActivity 7.6
- APEX1 (apurinic/apyrimidinic endodeoxyribonuclease 1): biochemical pActivity 4.55
- GLA (galactosidase alpha): biochemical pActivity 5.1
- HSD17B10 (hydroxysteroid 17-beta dehydrogenase 10): biochemical pActivity 4.5
- CYP3A4 (cytochrome P450 family 3 subfamily A member 4): biochemical pActivity 5.2
- NFO: biochemical pActivity 6.2
- POLB (DNA polymerase beta): biochemical pActivity 4.05
- NFKB1 (nuclear factor kappa B subunit 1): biochemical pActivity 4.55
- ALOX12 (arachidonate 12-lipoxygenase, 12S type): biochemical pActivity 5.35
- ALDH1A1 (aldehyde dehydrogenase 1 family member A1): biochemical pActivity 4.5
- KDM4E (lysine demethylase 4E): biochemical pActivity 4.45
